Phenotype: Coronary artery atherosclerosis
Species: Homo sapiens
Database: Human Phenotype Ontology gene annotations
Description: Reduction of the diameter of the coronary arteries as the result of an accumulation of atheromatous plaques within the walls of the coronary arteries, which increases the risk of myocardial ischemia.
Identifier: HP:0001677
Synonyms: Coronary atherosclerosis; Coronary disease; Plaque build-up in arteries supplying blood to heart
Parent terms: is a Atherosclerosis; is a Abnormal coronary artery morphology; is a Arterial stenosis
Child terms with annotated genes: Post-angioplasty coronary artery restenosis (1); Premature coronary artery atherosclerosis (19)

Genes with this phenotype in their diseases (47):
- SMAD3 (SMAD family member 3): Familial thoracic aortic aneurysm and aortic dissection (ORPHA:91387, frequent)
- HEY2 (hes related family bHLH transcription factor with YRPW motif 2): Familial thoracic aortic aneurysm and aortic dissection (ORPHA:91387, frequent)
- ABCG5 (ATP binding cassette subfamily G member 5): Homozygous familial hypercholesterolemia (ORPHA:391665, frequent)
- TGFBR2 (transforming growth factor beta receptor 2): Familial thoracic aortic aneurysm and aortic dissection (ORPHA:91387, frequent)
- ABCC6 (ATP binding cassette subfamily C member 6): autosomal recessive inherited pseudoxanthoma elasticum (OMIM:264800, 3/67)
- BRCC3 (BRCA1/BRCA2-containing complex subunit 3): Moyamoya angiopathy-short stature-facial dysmorphism-hypergonadotropic hypogonadism syndrome (ORPHA:280679, occasional)
- SLC6A1 (solute carrier family 6 member 1): Proximal 3p25.3 microdeletion syndrome (ORPHA:435638, occasional)
- EFEMP2 (EGF-like fibulin extracellular matrix protein 2): Familial thoracic aortic aneurysm and aortic dissection (ORPHA:91387, frequent)
- CYP7A1 (cytochrome P450 family 7 subfamily A member 1): Hypercholesterolemia due to cholesterol 7alpha-hydroxylase deficiency (ORPHA:209902, frequent)
- NOTCH3 (notch receptor 3): familial partial lipodystrophy type 1 (OMIM:608600)
- ZNF687 (zinc finger protein 687): Paget disease of bone 6 (OMIM:616833, occasional)
- PRKG1 (protein kinase cGMP-dependent 1): Familial thoracic aortic aneurysm and aortic dissection (ORPHA:91387, frequent)
- ADIPOQ (adiponectin, C1Q and collagen domain containing): Hypoadiponectinemia (OMIM:612556, 1/2)
- TGFBR1 (transforming growth factor beta receptor 1): Familial thoracic aortic aneurysm and aortic dissection (ORPHA:91387, frequent)
- LMNA (lamin A/C): Autosomal semi-dominant severe lipodystrophic laminopathy (ORPHA:280365, occasional); Familial partial lipodystrophy, Köbberling type (ORPHA:79084, occasional); LMNA-related cardiocutaneous progeria syndrome (ORPHA:363618, very frequent); 2 more
- APOA2 (apolipoprotein A2): hypercholesterolemia, familial, 1 (OMIM:143890)
- MYLK (myosin light chain kinase): Familial thoracic aortic aneurysm and aortic dissection (ORPHA:91387, frequent)
- FOXE3 (forkhead box E3): Familial thoracic aortic aneurysm and aortic dissection (ORPHA:91387, frequent)
- PNPLA2 (patatin like domain 2, triacylglycerol lipase): Primary triglyceride deposit cardiomyovasculopathy (ORPHA:565612, frequent)
- XYLT1 (xylosyltransferase 1): autosomal recessive inherited pseudoxanthoma elasticum (OMIM:264800, 3/67)
- LDLR (low density lipoprotein receptor): Homozygous familial hypercholesterolemia (ORPHA:391665, frequent); hypercholesterolemia, familial, 1 (OMIM:143890)
- TGFB3 (transforming growth factor beta 3): Familial thoracic aortic aneurysm and aortic dissection (ORPHA:91387, frequent)
- SMPD1 (sphingomyelin phosphodiesterase 1): Chronic visceral acid sphingomyelinase deficiency (ORPHA:77293, very rare)
- ACTA2 (actin alpha 2, smooth muscle): Familial thoracic aortic aneurysm and aortic dissection (ORPHA:91387, frequent)
- GHR (growth hormone receptor): hypercholesterolemia, familial, 1 (OMIM:143890)
- PPP1R17 (protein phosphatase 1 regulatory subunit 17): hypercholesterolemia, familial, 1 (OMIM:143890)
- LOX (lysyl oxidase): aortic aneurysm, familial thoracic 10 (OMIM:617168, 1/10); Familial thoracic aortic aneurysm and aortic dissection (ORPHA:91387, frequent)
- MYH11 (myosin heavy chain 11): aortic aneurysm, familial thoracic 4 (OMIM:132900, 2/7); Familial aortic dissection (ORPHA:229, frequent); Familial thoracic aortic aneurysm and aortic dissection (ORPHA:91387, frequent)
- MFAP5 (microfibril associated protein 5): Familial thoracic aortic aneurysm and aortic dissection (ORPHA:91387, frequent)
- FBN1 (fibrillin 1): Familial thoracic aortic aneurysm and aortic dissection (ORPHA:91387, frequent)
- XYLT2 (xylosyltransferase 2): autosomal recessive inherited pseudoxanthoma elasticum (OMIM:264800, 3/67)
- SMAD2 (SMAD family member 2): Familial thoracic aortic aneurysm and aortic dissection (ORPHA:91387, frequent)
- PCSK9 (proprotein convertase subtilisin/kexin type 9): Homozygous familial hypercholesterolemia (ORPHA:391665, frequent)
- CELA2A (chymotrypsin like elastase 2A): abdominal obesity-metabolic syndrome 4 (OMIM:618620)
- SMAD4 (SMAD family member 4): Familial thoracic aortic aneurysm and aortic dissection (ORPHA:91387, frequent)
- ESR1 (estrogen receptor 1): Estrogen resistance syndrome (ORPHA:785, frequent)
- LDLRAP1 (low density lipoprotein receptor adaptor protein 1): Homozygous familial hypercholesterolemia (ORPHA:391665, frequent)
- EPHX2 (epoxide hydrolase 2): hypercholesterolemia, familial, 1 (OMIM:143890)
- ABCA1 (ATP binding cassette subfamily A member 1): Tangier disease (OMIM:205400)
- ELN (elastin): Familial thoracic aortic aneurysm and aortic dissection (ORPHA:91387, frequent)
- ABCG8 (ATP binding cassette subfamily G member 8): Homozygous familial hypercholesterolemia (ORPHA:391665, frequent); sitosterolemia 1 (OMIM:210250, 1/1)
- MAT2A (methionine adenosyltransferase 2A): Familial thoracic aortic aneurysm and aortic dissection (ORPHA:91387, frequent)
- SLC6A11 (solute carrier family 6 member 11): Proximal 3p25.3 microdeletion syndrome (ORPHA:435638, occasional)
- APOB (apolipoprotein B): Homozygous familial hypercholesterolemia (ORPHA:391665, frequent); hypercholesterolemia, autosomal dominant, type B (OMIM:144010)
- THSD4 (thrombospondin type 1 domain containing 4): Familial thoracic aortic aneurysm and aortic dissection (ORPHA:91387, frequent)
- TGFB2 (transforming growth factor beta 2): Familial thoracic aortic aneurysm and aortic dissection (ORPHA:91387, frequent)
- PPARG (peroxisome proliferator activated receptor gamma): PPARG-related familial partial lipodystrophy (ORPHA:79083, occasional)

Genes in whose patients this phenotype was looked for and not seen (1):
- APOA2 : (OMIM:621417, 0/1)

Further genes annotated to more specific terms (11):
CYP27A1, LIPC, MEF2A, APOA1, CEP19, LRP6, APOE, ERCC6, SERPIND1, ERCC8, GPIHBP1
